# Venezuelan Equine Encephalomyelitis

Organism: Homo sapiens
Source: Harmonizome dataset DisGeNET Gene-Disease Associations
Set type: disease
Association: gene-disease associations curated from genetic association studies
Measurement: genetic association by data aggregation from genome-wide association and other genetic association studies

Genes (29):
MAPK1 SOX2 VAC14 SMUG1 POU5F1 CASP3 IL1B SH2D3A ERVW-1 IL32 ALB HPD AGT SH2D3C TBC1D8 GLIS1 IFNA13 CAMP KLF4 BCAR3 VEGFC XPO1 EPHB2 RTN2 PGR
ISG20 SAT1 IFNA1 TXN

Link: https://www.disgenet.org/browser/0/1/0/C0014078
